Organism: Sus scrofa
Source: Gene Ontology annotations
Aspect: biological process
Evidence codes: IEA electronic annotation

Genes annotated directly: involved in, IEA (4):
MSH3, AXIN2, TCF7L2, MSH2

GO term: maintenance of DNA repeat elements
Any process involved in sustaining the fidelity and copy number of DNA repeat elements.
Identifier: GO:0043570
Parent terms: is a DNA metabolic process; is a chromosome organization
